EPI-1490-1 (CDC25C)
Homo sapiens, Harmonizome dataset NURSA Protein Complexes

Set type: protein complex
Association: protein-protein complex associations by identification of protein in complex recovered using IP-MS
Measurement: protein complex by immuno-precipitation followed by mass spectrometry

Genes (78):
TCOF1, TARDBP, EEF1A1, IPO11, NUMA1, LRRFIP2, HSPA6, EEF1G, CRBN, FHL3, RPLP2, TUBA3E, HSPA1B, H1-6, HNRNPK, DSG1, OTOP3, CDC27, HSPA1A, HSPA1L, HSPA8, VDAC1, TUBA1C, RPA1, DCD,
H2BC13, RBBP4, TUBA4A, ANAPC7, CDC25C, LDHA, HSPB1, RPL22, TMEM109, HSPA2, LMNA, GTF2I, HSP90AB1, HNRNPU, HSPA5, GAPDH, TUBB3, RUVBL1, ACTB, CDC23, H2AC12, EPRS1, NDRG1, TUBB4B, VIM,
PARP1, SPACA7, EEF1A2, TUBB6, PCBP2, HSP90AA1, H4C1, RPA2, CSTA, TRIP13, MYL12B, TUBB2A, PRPF40A, EIF4A1, UBQLN4, SEPTIN7, RPL11, VDAC2, RUVBL2, UBQLN1, PCBP1, TSGA10, FZR1, ATP5F1B, FLNA,
TUBB, RAB11A, MYL6
